GO term: negative regulation of G protein-coupled receptor internalization
Species: Homo sapiens
Database: Gene Ontology annotations
Description: Any process that stops, prevents or reduces the frequency, rate or extent of G protein-coupled receptor internalization.
Identifier: GO:1904021
Synonyms: down regulation of G-protein coupled receptor internalization; down-regulation of G-protein coupled receptor internalization; downregulation of G-protein coupled receptor internalization; negative regulation of G-protein coupled receptor internalization
Parent terms: is a negative regulation of receptor internalization; is a regulation of G protein-coupled receptor internalization
Regulates: negatively regulates G protein-coupled receptor internalization
Aspect: biological process
Evidence codes: IDA direct assay; IMP mutant phenotype

Genes annotated directly (2):
- NECAB2 (N-terminal EF-hand calcium binding protein 2): involved in, IDA PMID:17689978
- UBQLN2 (ubiquilin 2): involved in, IMP PMID:18199683
